Organism: Candida albicans SC5314
Source: Candida Genome Database phenotype annotations

Genes whose perturbation gives this phenotype (1):
- HEX1 (Hex1p): unspecified, unknown ploidy, classical genetics PMID:3327914

Phenotype: utilization of carbon source: absent (N,N'-diacetylchitobiose)
Parent terms: is a utilization of carbon source: absent
